Organism: Schizosaccharomyces pombe
Source: Gene Ontology annotations
Aspect: biological process
Evidence codes: IBA biological aspect of ancestor; IEA electronic annotation; IMP mutant phenotype

Genes annotated directly (2):
- ade2 (adenylosuccinate synthetase Ade2): involved in, IMP PMID:1448066; IEA
- ade3 (phosphoribosylformylglycinamidine synthase Ade3): involved in, IBA; IEA

Genes annotated directly: involved in, IBA (5):
- ade1 (phosphoribosylamine-glycine ligase/phosphoribosylformylglycinamidine cyclo-ligase)
- ade4 (amidophosphoribosyltransferase Ade4)
- prs5 (ribose-phosphate pyrophosphokinase Prs5)
- SPOM_SPAC4A8.14 (ribose-phosphate pyrophosphokinase)
- SPOM_SPCC1620.06C (ribose-phosphate pyrophosphokinase)

Genes annotated directly: involved in, IEA (4):
gua2, ade10, gua1, ade7

Further genes annotated to more specific terms (43):
atp14, atp7, atp4, ndk1, qns1, SPOM_SPAC1B1.02C, tim11, cyr1, SPOM_SPAC1805.16C, atp6, inh1, ade8, ada1, atp18, ade6, atp19, adk1, atp3, SPOM_SPCC24B10.02C, apt1, atp9, atp2, npt1, pos5, atp5,
nrk1, urh2, atp20, atp15, SPOM_SPAC3H5.11, ado1, SPOM_SPAC806.06C, pnc1, atp17, urh1, guk1, SPOM_SPAC694.03, atp1, hpt1, atp16, atp8, ura1, ade5

GO term: purine nucleotide biosynthetic process
The chemical reactions and pathways resulting in the formation of a purine nucleotide, a compound consisting of nucleoside (a purine base linked to a deoxyribose or ribose sugar) esterified with a phosphate group at either the 3' or 5'-hydroxyl group of the sugar.
Identifier: GO:0006164
Synonyms: purine nucleotide anabolism; purine nucleotide biosynthesis; purine nucleotide formation; purine nucleotide synthesis
Parent terms: is a purine nucleotide metabolic process; is a nucleotide biosynthetic process; is a purine-containing compound biosynthetic process
Child terms with annotated genes: NADP+ biosynthetic process (4); purine ribonucleotide biosynthetic process (38); NAD+ biosynthetic process (9); purine nucleotide salvage (15)
